Gene set: RBL2
Species: Homo sapiens
Database: Harmonizome dataset Pathway Commons Protein-Protein Interactions
Description: retinoblastoma-like 2.  (NCBI Entrez Gene Database, 5934)
Link: http://www.ncbi.nlm.nih.gov/gene/5934
Set type: interacting protein
Association: protein-protein associations from low-throughput or high-throughput protein-protein interaction data
Measurement: association by data aggregation

Genes (188):
AATF, ABCD3, AKAP11, ALG5, ATAD3B, B2M, BIRC5, BMAL1, BRCA1, BRF1, BRF2, CCDC8, CCNA1, CCNA2, CCNB1, CCNB2, CCND1, CCND2, CCND3, CCNE1, CCNE2, CCNJ, CDC20, CDH1, CDK13,
CDK2, CDK3, CDK4, CDK6, CDK7, CDKN1A, CDKN1B, CDKN1C, CDKN2A, CDT1, CKS1B, CKS2, CREBBP, CREG1, CSTB, CTBP2, CUL1, CXCL10, DCAF7, DCTN1, DDB1, DGKZ, DNMT1, DYNLL1, DYNLL2,
DYRK1A, DYRK1B, E2F1, E2F4, E2F5, EIF4H, ELAVL1, ENAH, EP300, EP400, EZH2, FAM117A, FAM117B, FAM53C, FNTA, FNTB, FOXK1, GLCCI1, GMNN, GOLGA2, GOLGA4, GRAMD4, GSTM3, H4C6, HBP1,
HDAC1, HDAC3, HNF4A, HNRNPA2B1, HSBP1, HSP90AA1, HSP90AB1, ID2, IMPDH2, IRF3, ISCU, JMY, KAT8, KIAA0232, KMT5B, KMT5C, LACTB, LBX1, LDHC, LIN37, LIN52, LIN54, LIN9, LZTS2, MAPK15,
MAVS, MCM7, MDM2, MFAP1, MMP16, MNAT1, MNDA, MSL3, MT1G, MYBL1, MYBL2, MYC, MYL11, MYL12A, NCOR1, NEK6, NPM1, NRF1, NSFL1C, PARK7, PCBD1, PCCA, PDAP1, PHB1, PML,
PPP1R3F, PPP2CA, PPP2CB, PPP2R1A, PPP2R1B, PPP2R2A, PPP2R3B, PRDX5, PRKACA, PRKAR1A, PRR11, PTGES3, RAD50, RAF1, RB1, RBBP4, RBBP8, RBBP9, RBL1, RECQL, RINT1, RNF169, RPLP1, RPLP2, S100A7,
SERPINB2, SIN3A, SIPA1L1, SIPA1L2, SIPA1L3, SKI, SKP1, SKP2, SLC1A2, SLC4A2, SMARCA4, SNW1, SRP9, SUV39H1, TAF1, TBK1, TBL1XR1, TCOF1, TECR, TFDP1, TFDP2, TMLHE, TMOD3, TOP1, TP53RK,
TRMT13, TROAP, TSNAX, TTK, TYMS, UBC, UBTF, USP11, USP4, UXT, WDR6, XBP1, ZNF516
